# MDA-MB-361

Organism: Homo sapiens
Source: Harmonizome dataset COSMIC Cell Line Gene CNV Profiles
Set type: cell line
Association: gene-cell line associations by copy number variation of gene across cell lines
Measurement: copy number variation by microarray

High copy number (689):
MIR331, ZC3H11D, ALDH1L2, NDUFA12, CRY1, GOLGA2P5, IGF1, PLEKHG7, SLFN13, STAB2, RLIG1, MRPL42, RASL10B, NR1H4, AP2B1, SNRPF, BLTP3B, KRT19P2, CDK17, NTN4, MMP28, CRADD, TMPO, CHST11, KLHL36,
SOCS2-AS1, SLFN12L, ACTR6, SLC17A8, LINC00615, SLFN14, SLC9A7P1, WASHC3, SLC5A8, FGD6, PGBDF, EEA1, RMST, LOC643339, UBE2N, APAF1, MIR1827, UNC45B, C12orf75, PGAM1P5, MIR1251, NR2C1, DRAM1, PRDM4, POC1B-GALNT4,
CEP290, SLC25A3, MIR3685, LOC728739, KITLG, NEDD1, VEZT, MIR4303, LINC00485, MIR1910, TMTC3, SLC35G3, MIR548AL, LOC643711, MIR135A2, CLMB, NUDT4, GAS2L2, SNORD7, ANO4, COTL1, BTG1, NUP37, ASCL1, IKBIP,
POC1B, C12orf42, NOPCHAP1, LOC643770, USP44, TMPO-AS1, GAS2L3, SNORA53, SLFN5, ATP2B1-AS1, TAF15, ASCL4, METAP2, PARPBP, EMC8, SLC41A2, SOCS2, GALNT4, CLLU1-AS1, SCYL2, DEPDC4, NTS, MEAK7, PEX12, PWP1,
MKRN9P, MIR3922, ATP2C2, ELK3, CLLU1, CFAP54, PMCH, PAH, GINS2, DCN, SYCP3, LRRC46, KERA, MIR5700, SPIC, CCL23, AMDHD1, WASHC4, PPP1R12A, CCER1, LYZL6, CCL4, CCL3, MYBPC1, SCRN2,
SLC6A15, PLXNC1, OSBPL7, CCL5, RASSF9, LUM, METTL25, APPL2, COX4I1, CCDC38, ABTB3, GNPTAB, LRRIQ1, CCL15-CCL14, ARL1, CHPT1, UTP20, WSCD2, SP6, RDM1, EPYC, CCL14, CCL15, CCL16, CCL18,
CCDC59, TMCC3, FBXO31, UTP18, TSPAN19, MRPL10, RSAD1, MTHFSD, CD300LD-AS1, SP2, RPL38, CD300C, RIGI, GPRC5C, KIF19, PRR15L, TTYH2, LINC00917, MYCBPAP, MGC16275, MIR3615, CHAD, COPZ2, FENDRR, BTBD17,
CD300A, FOXL1, HAL, GPR142, FOXF1, CD300E, PNPO, LTA4H, SNORD121B, UBE2R2, UBAP2, CD300LD, DNAI2, CDK5RAP3, MIR152, ACO1, SNORD121A, LOC146513, FLJ30679, DUSP6, MGAT4C, CD300LB, FOXC2, ACSF2, ALX1,
CD300LF, RAB37, DCAF12, UBAP1, SLC35B1, LOC400620, NHERF1, NGFR, CACNA1G-AS1, PTPRQ, LIMD2, OTOGL, NAT9, SNX11, EPN3, SPATA20, XYLT2, MIR4524A, SDK2, MRPL27, ACSS3, LINC00469, GRIN2C, MBTD1, LOC729683,
MIR4524B, STRADA, MIR1203, NME1, FDXR, NME2, MIR617, EME1, SLC38A12, NXPH3, LIN7A, NFE2L1, MYF6, CBX1, MIR618, HLF, SPOP, NME1-NME2, MIR4699, LRRC59, MYF5, SOX9, SGCA, CDKL1, CCDC47,
PHB1, MYORG, COL1A1, SMARCD2, MILR1, ABCA9, CSH2, POLG2, FLJ45513, PSMC5, ABCA5, MIR301A, ICAM2, NUDT2, TCAM1P, HID1, MAP3K3, YPEL2, TEX2, SAMD14, COX11, MIR3064, TNRC6C, SLC16A5, TMEM92,
TMC6, MRPL58, USH1G, CA10, METTL23, KIF24, SRSF2, AFMID, H1-9P, CACNA1G, BIRC5, LOC284080, SOCS3, ABCA6, DDX42, PRR11, L2HGDH, FTSJ3, TMEM235, GRB2, MAP2K6, CD79B, SCN4A, PPP1R9B, TMC8,
DLX4, FADS6, ABCA10, IL40, KCNH6, GDPD1, ITGA3, DNAH17, DNAH17-AS1, MIR4729, TACO1, CDR2L, LOC100507351, MIR5047, PGS1, PDK2, MGAT5B, SNORD104, DCAF7, GH1, MFSD11, MIR636, LOC100996291, FLJ45079, MIR3678,
MIR4316, MIR454, KPNA2, DMAC2L, ACE, SMG8, ATP5PD, KCTD2, CSHL1, TK1, SYNGR2, OTOP2, DLX3, OTOP3, KAT7, LUC7L3, NUP85, APOH, PITPNC1, TAC4, JMJD6, CASKIN2, WFIKKN2, CACNG5, GALK1,
TSEN54, MTMR4, TOB1, KLHDC2, H3-3B, CCL21, KLHDC1, CCL27, ABCA8, SEPTIN4, GNA13, MIR4738, CACNG1, ABI3, ZNF652, PECAM1, PSMD12, SLC25A19, LOC100506499, RNF157, SUMO2, MRPS7, SNORD1A, SNORD1B, STXBP4,
SNORD1C, ABCC3, LINC01599, SUPT4H1, DNAI1, ARF6, SOS2, ANKRD40CL, RNF157-AS1, UBALD2, DCTN3, MXRA7, ITGB4, USP36, ZACN, SNORA38B, CACNG4, RPS29, SPATA31F1, CNTFR, RPP25L, PTRH2, MIR4315-1, CYTH1, C17orf58,
LRR1, SPMIP6, CCL19, IL11RA, ARID3C, AMZ2P1, SEPTIN9, FAM219A, GNGT2, SEC14L1, QRICH2, DHX40, SKA2, SPHK1, MIF4GD, RPL36AL, EXOC7, FAM117A, NT5C, UBE2O, FOXJ1, ST6GALNAC2, POLE2, AANAT, ANKRD40,
SPAG9, GALR2, RHBDF2, DNAAF2, GGA3, LINC01588, MGAT2, NEMF, FLJ40194, JPT1, DDX5, CYGB, TOB1-AS1, GALT, PRCD, LOC100287042, NOL11, SIGMAR1, CEP95, PHOSPHO1, BPTF, SRP68, ENHO, PRPSAP1, ST6GALNAC1,
SNHG16, ARMC7, RECQL5, DIDO1, EVPL, MRPL38, RGS9, TSPOAP1-AS1, MYO15B, UNC13D, TRIM65, B4GALNT2, KCNJ16, TUBD1, CYB561, CLTC, HOXB8, HOXB3, CDK3, WBP2, HOXB7, PRKCA, HOXB4, HOXB5, MIR21,
HELZ, COL9A3, IGF2BP1, GIP, UNK, ARHGAP27P1, MIR634, GID8, TCFL5, ACOX1, SAP30BP, PLEKHM1P1, SMIM5, TRIM37, KCNJ2-AS1, MIR10A, SLC17A9, LLGL2, SMURF2, DPH3P1, FBF1, ERLN, TRIM47, HOXB13, TEX14,
METTL2A, TBC1D3P2, HOXB9, MRC2, MIR3185, HOXB2, CEP112, HOXB1, CALCOCO2, OGFR, UBE2Z, HOXB6, LINC00659, LINC02089, NTSR1, RNFT1, HOXB-AS1, RAD51C, SKAP1, MRGBP, KIF6, TTLL6, PPM1E, SOCS7, LOC653653,
RPS6KB1, SNF8, TLK2, EFCAB3, KCNJ2, MRPL45, CA4, OGFR-AS1, MIR196A1, HOXB-AS3, MIR548Y, ATP5MC1, GPR179, TBC1D3P1-DHX40P1, MIR4737, LOC283914, MARCHF10, HEATR6, SCARNA16, SLCO4A1, INTS2, NACA2, TBX4, PSMA7, TANC2,
LINC02875, TBX2, MED13, MTG2, HRH3, SS18L1, ARHGAP23, LSM14B, CRMA, MIR1-1HG, MIR1-1, MIR133A2, ADRM1, RBBP8NL, OSBPL2, RPS21, PPM1D, LAMA5, MIR4758, BRIP1, APPBP2, CHCT1, CABLES2, GATA5, MIR1257,
BCAS3, USP32, TAF4, CDH4, GSDMB, MRGPRD, MRGPRF, TSHZ2, CDK12, ZPBP2, SUMO1P1, ZNF217, BCAS1, NEUROD2, TPCN2, PPP1R1B, STARD3, TCAP, PNMT, MIR4728, MIEN1, ERBB2, GRB7, PGAP3, IKZF3,
MIR548K, FADD, MYEOV, PPFIA1, FGF3, CTTN, ANO1, FGF4, FGF19, CCND1, LTO1, ZDHHC7, SLFN11, RNU6-76P, LINC00311, MIR5093, ANKS1B, SLFN12, CRISPLD2, USP10, CIBAR2, KIAA0513, ATP2B1, LOC400548, TMTC2,
GSE1, IRF8, LOC728084, C16orf95, SLC6A10P, TP53TG3B, LOC390705, LDHD, TP53TG3, LINC00673, TP53TG3D, TMEM170A, BCAR1, CTRB1, GABARAPL2, ZFP1, CFDP1, CHST6, ZNRF1, ADAT1, CTRB2, MON1B, SYCE1L, HERC2P4, IGH,
TMEM231, KARS1, CHST5, TERF2IP, FA2H, PPFIA2, WDR59, MIR4719, SAV1, NIN, MAP4K5, ATL1, WIPI1, PRKAR1A, TOM1L1, SLC16A6, LOC440461, FAM20A, CSH1, LINC00674, ERN1, ARSG, MIR635, AMZ2, GH2,
LRRC37A3, HSF5, CNTNAP4, RNF43, TMEM94, AXIN2, VMP1, LINC00648, MIR548W, LOC100130700, MDGA2, LOC146481, SCARNA20, SNORD112

Low copy number (2):
ABR, CNTLN
